RP11-574K11.16
Homo sapiens, miEAA, NPInter precursor

microRNAs (2):
hsa-mir-2110, hsa-mir-4523
